Gene set: PMC2785881__F3
Species: Homo sapiens
Database: Harmonizome dataset PFOCR Pathway Figure Associations 2023
Description: Sialic Acid Utilisation and Synthesis in the Neonatal Rat Revisited (Pathway Figure Optical Character Recognition, )
Study: PMC2785881
Link: https://pfocr.wikipathways.org/figures/PMC2785881__F3.html
Set type: pathway

Genes (13):
CMAS GNE NAGK NANP NANS NPL OGT PGM3 RENBP SLC17A5 SLC35A1 SLC35A3 UAP1
